PMC9899888-DataSheet 1.csv--DN-Up AS-Up
Homo sapiens, Enrichr library Rummagene signatures

Study: PMC9899888
Set type: gene sets mined from supplementary tables of open-access papers
Resource: https://rummagene.com/

Labelled up (184):
LOXL2, TGFBI, RAP2B, C3AR1, CD14, EVI2A, MS4A4E, ARL4C, ZNF267, CXCL12, PLEK, TNFRSF1B, SRPX, CD53, CYP1B1, CCL5, HOPX, TRAF3IP3, GZMA, STAB1, GPX1, HTR2B, LAPTM5, STK10, THEMIS2,
HLA-DRA, GPR183, ITGA4, ARPC1B, VSIG4, TYROBP, SERPINB9, HLA-DMA, RUNX3, GPR65, DRAM1, IRF1, PTPRE, CD163, IFNAR2, LUM, FCER1G, LPAR6, CSF1R, BST2, RGS1, CCL19, VAV1, MARCKS, MS4A4A,
TLR2, CTSS, PCLAF, CFH, CYTIP, FCGR2C, CXADR, HLA-DQB1, RNASET2, SLAMF8, KCTD12, ITGB2, PSMB10, SH2B3, DOCK2, EVI2B, POU2AF1, MAPK13, ST14, MS4A6A, HCLS1, TNFAIP2, HCK, SYK, ITGAM,
SERPINE2, PRKCB, GPNMB, COL6A3, MAFB, PSMB8, GZMK, SEL1L3, CSF2RB, LYN, AHNAK2, POSTN, CX3CR1, C7, TNFSF10, JCHAIN, PLBD1, LY96, LY86, ALOX5AP, IL7R, MELK, PTGS1, GIMAP4, ICAM1,
IGSF6, BMP2K, TNC, MACROH2A1, MS4A6E, CD28, ADA, LPXN, CD52, PYHIN1, PYCARD, CSTB, IL7, ERAP1, PRR5L, C1QA, CASP1, GMFG, CXCR4, TLR7, HLA-DQB2, CD3D, LST1, MCUB, ARHGAP25,
IL10RA, VWF, FCGR2B, RNASE1, CD36, ACSL5, FKBP11, C1QB, FYB1, UGCG, PTPRC, NPC2, CD48, IL27RA, HLA-DMB, CDC25B, LCP2, MMP7, MNDA, SELPLG, VCAM1, FABP5P3, PECAM1, ALOX5, BLNK,
FCGR2A, CORO1A, IRF8, MRC1, CPVL, CYBB, MSR1, PLTP, JPT1, TLR1, C3, CLEC7A, QKI, CSTA, CCR2, IL10RB, FCMR, RAC2, CD209, CFB, TAPBP, SLA, ADAM28, TMSB10, CAPG,
RRM2, RGS10, INPP5D, FABP5, SPP1, PLAC8, CTSD, LCK, ARHGDIB
